microRNA set: GUSB
Species: Homo sapiens
Database: miEAA, NPInter mature

microRNAs (9):
hsa-miR-191-3p, hsa-miR-3190-5p, hsa-miR-650, hsa-miR-632, hsa-miR-455-3p, hsa-miR-665, hsa-miR-760, hsa-miR-4273, hsa-miR-639
